Transcription factor: SWI4 (SBF complex DNA-binding subunit SWI4)
Organism: Saccharomyces cerevisiae
Source: TFLink, small- and large-scale evidence

Targets (1149):
CLN1, SUT2, DIN7, GOT1, DAL5, ATG40, FAF1, AIM45, RHO5, GIM4, GPG1, ERG28, TRS130, HUG1, YPT10, ENP1, ALD3, DUN1, ISR1, NDE1, ICL1, APE4, YSW1, CYK3, RIM101,
FMP48, SPE4, HCH1, SEC53, REG2, SVL3, CIN1, URM1, SYO1, CSH1, ZEO1, PRY2, IMP3, SRP72, RCL1, TY1B-LR1, TOS1, HXT10, RAD27, ATG8, YET3, RSR1, UIP3, COS2, XRS2,
IPT1, RTA1, MSH2, GTB1, HEM12, RAD18, IMA5, IGD1, CCT6, BOP3, RPS20, SPO16, ARP9, ORM2, RPL43A, RIB4, AYR1, DRN1, PRP43, IPI1, EPL1, MPH1, RME1, INN1, PYC1,
RPG1, SMF2, MGR3, HOR7, ALD2, YJU2, BTN2, PUP3, HEK2, CRH1, SRP40, ARB1, GPX1, WSC2, CCW22, IMP2, TFA2, PIG1, URE2, SDH4, TRM7, AHT1, ATG41, SRL1, HXT11,
ERP2, SOL4, GYP7, CAD1, MAM3, PAM16, SSB1, TOS3, SWI1, POP3, MRS1, DSE2, OSH6, OPT2, ATX1, SPL2, NDD1, HMS2, PMC1, TPO3, NGL1, RRP7, SFG1, MAP1, SNO3,
USV1, AIM32, SPE2, RRP5, HSP104, PEP12, TDA4, RFA3, CCW12, MYO4, ETT1, LOC1, SER2, HSP26, PLC1, PDR11, TAF6, GAS4, GFA1, FPR2, YLF2, OPI10, BUL1, DBR1, LTE1,
PUT3, CTT1, EMP70, DDR48, INM2, SNU71, IME1, PGM2, RRB1, SPC98, GPP2, LSM5, FRE5, GIC1, CIK1, BUB3, NHP10, YAP5, RGI2, SNC2, TGL5, TRM2, PSE1, TOS8, RPL33B,
PSA1, ECM23, CDC48, CCS1, DUO1, ELP3, ERG9, FKS3, CDC6, PHO5, MIC12, ISN1, HSP33, BAR1, UTH1, PSF3, ASF1, ZWF1, PLM2, RPS7B, HXT4, MPT5, NIS1, MSC1, PIN4,
BER1, ERV1, MST28, TY3B-G, TDH3, COG2, ECM8, ALT1, OTU2, EDC3, WHI2, YHB1, PNS1, PHM7, ADI1, NOP8, RPL9B, LYS5, APE1, AMN1, HIR2, YOX1, PLB3, RIM1, RDS1,
PIB1, RPL30, HSP82, CHL1, AIM34, ADE17, NRT1, PRX1, VAS1, UAF30, SUR2, PLB1, ELP4, RPL22A, MSB2, MNR2, PCL5, BLM10, XYL2, VPS73, HHF1, BFA1, UGA2, GTS1, GNP1,
RRP45, HSP150, PET9, STR3, ECM32, MAK5, STF2, PLB2, CDC14, APA1, RPL22B, LEU1, GCD1, NET1, FTR1, PET54, ARG7, BNA4, URA3, GCD2, VID30, ALP1, GND2, URA4, UGA1,
REF2, DGA1, TSC10, ACS2, IRC6, RSC58, COS3, MRPL20, TY3A-G, CSI2, VTC2, HMO1, GIN4, ACH1, CIT2, VAC17, SNZ1, MPH2, PHO81, FMP30, SNA2, DIA2, UTP23, RAD17, PEX14,
CLN3, ZUO1, SSK22, TSA1, SBH2, PAU4, ERP3, MEP1, PKP1, RPL20B, CHS6, POP4, TAT1, TSA2, ATF1, AAD16, TY1B-PR3, MGA1, RAM1, NGR1, SHR5, PHM6, NNF1, IXR1, SPS4,
LDS2, GGA2, CPR8, PRI2, SIM1, RDH54, AGA1, NAB3, ICS2, PRM8, POG1, FLO11, APT2, PAM18, GAS2, FIT2, MLH2, OSW2, ATG36, MSD1, ATP16, ZIP2, HCM1, EFM4, RPS9B,
TOP3, HO, SLM4, YGP1, CWP2, ENV9, MAL11, STB6, TEC1, SMA1, MFA1, SRD1, MPE1, RQC2, SRP68, PHM8, NCE103, LCL1, YEF1, HHO1, PHO89, EXG2, SST2, RPS4A, CWP1,
VHR2, ERR1, SBP1, BBP1, IRC15, KEX2, MMF1, POL4, REX2, ROG3, IRC7, MCR1, PUT1, SND1, SLA1, DAK1, PEX28, AZF1, ROT1, GUP2, MIC27, COS6, SMD2, YRF1-5, CHS5,
CIN2, PCL2, GUT2, ESC8, YSY6, RPL15B, BET5, CRP1, SSP2, RPC11, IMG2, SDS23, HCR1, CHS2, ELO1, YEA6, DSF1, EGT2, TIP1, BEM2, FOL2, HBT1, TLG2, BDF1, SUR1,
ATP20, TIR3, TVP18, CAP1, HTB2, CAR1, RPS9A, CMC4, DAT1, MCK1, SKM1, NIP7, LEE1, SDL1, HSP32, SIT1, MSY1, TAN1, FUS2, IRC10, SLT2, TGS1, SPG5, SUN4, ILV5,
PEF1, MSN2, UME6, REE1, NNT1, DBP6, TIF34, CCP1, SNZ2, WSC3, PIR3, HSL1, LRO1, CLB2, OYE2, YIM1, YCK1, PUT4, COS8, STE6, SPI1, RPS3, AUR1, RPS16A, EMG1,
SNF2, CIC1, PHO12, FMP52, YTA6, URA6, RMR1, GLK1, SRV2, GPM2, SKI3, PRP9, VPS20, STE18, RPL37B, IRC22, DDR2, YRF1-4, YRF1-3, VMA1, SCW10, ERG5, MSE1, DAS2, GRE3,
TDA7, MCM3, LSM3, DBP8, THI12, ROX1, NAT4, MRP4, STE4, STP4, APC2, YDC1, ALD5, ODC2, MAE1, HSP12, RMI1, PIR1, TOS4, RCR1, YJU3, NOC2, PFA5, JHD1, THI22,
FZF1, RDS2, DSN1, TAD3, DIP2, GDS1, DSL1, HXT7, RBA50, MHR1, SPT8, GIS2, RPL34B, HXT17, THR1, FEX1, GFD2, GON7, SPT21, ROM2, KAP95, BRP1, MSA1, SML1, NTH1,
GAB1, CUZ1, STI1, CWH41, GDH3, CLB6, IRA2, STU2, BRE2, SBE2, POP7, ECM19, CTF18, BRX1, FMO1, GIS3, NKP1, KRE29, YRF1-7, CDC21, UFE1, PHD1, SKG6, RTT107, KTR2,
AEP1, SPB1, CLA4, MRX12, CAB5, PSR1, HRI1, ASE1, ERG11, SRX1, GAC1, SPO77, PET117, MCD1, FMP40, HSP42, RPL32, CBF2, CPS1, MRPL25, ALK1, ALG14, WSC4, FKH2, DUS4,
RTC3, IMP2', TOM1, SVF1, TMC1, CLN2, ADK1, HXT2, PMA1, THI72, NOC4, TIR1, LSM4, POP2, ICP55, PBI2, ASA1, TBF1, HTL1, ATG3, YRF1-2, HOG1, FRT1, ARR3, TOA2,
NDL1, ZRT2, BNA1, PPN1, SPE3, RPL5, SEC16, VHR1, MRX6, REV7, TCP1, SGA1, WRS1, EFM5, SFM1, CHS1, YRA1, HXK1, POL1, PRY1, MRPL8, MDY2, YPK3, SRM1, ZPS1,
CDC45, RPB9, MTF2, YPS1, SSL2, SSA4, CSR1, CPA2, POL30, GID8, GIT1, MLC1, SWI4, RPT1, AEP3, MSC6, MCM7, BAP3, AGE1, ECM38, CDC123, PIL1, BMH1, TRM44, HXK2,
HOT13, RDL1, FAR1, NUD1, MNN1, DSE4, NOP9, RPA34, KRE6, MET32, GCD6, CDC40, MET13, SDS24, YRO2, RPN10, RRM3, SKY1, EDC2, ARF1, PTR2, HST2, SUC2, YPS3, STB1,
KSS1, PUN1, RPL7A, DBF2, GSC2, PEP4, ACL4, RSC3, RNR3, MTC2, UBX6, NOC3, VCX1, PRT1, MDM35, TIR4, FAP7, NCL1, CTF13, SFB2, COS4, MCH2, PDC1, HAP4, MTF1,
AGP1, SLX5, KAR4, RAX2, GEP3, ECL1, MSS1, PNC1, RFX1, DIC1, SCH9, SIT4, MAL12, CUS2, CAF40, NCE102, TRF5, OXA1, RPL18B, SNT309, YKE2, YTM1, AGA2, RNR2, SEC72,
GAD1, NRM1, FAA4, AQR1, DCS1, SPC29, SMF3, ULA1, RPL31B, TDA8, URA1, IKI3, DSF2, ADY2, ATG22, MDH2, RPS1A, FMC1, ADR1, YPQ2, ENB1, COQ10, GSY2, ERG3, EST1,
UTR2, RHO3, DSE1, RPL8B, SCT1, AAT1, IRS4, ARG5, MUS81, SKI8, FCY2, BUD17, HEH2, SUE1, ATG33, GAL10, NAN1, ARE2, GIP4, TAT2, MET3, RPS26A, ASP3-3, ECM9, SKS1,
HAL1, SSU72, TPO4, EXO5, ERG4, PDR18, QDR2, ATG11, RTR1, PTR3, MCM22, MAL32, TCB2, TMA10, GPI18, SSO2, CHA1, HMRA1, OST4, YPK2, YPC1, RGI1, URA7, VRG4, SMB1,
SPR6, RPL11B, HTB1, VAC7, YRF1-6, ICY1, YRF1-1, AFR1, PFK27, LAC1, ORC4, NOP56, OST5, PMS1, DOT6, RRD1, HAP5, LSM8, KAP120, RVB1, FCP1, SHE10, SLD7, THG1, TOS6,
DCI1, HHT1, FES1, UNG1, EXG1, SLM1, MCP1, PUF3, PAP2, FKS1, FDH1, PKR1, TMT1, BMT5, TPO2, DMA2, MUK1, UTP15, YAT1, CYC8, HXT12, HOS3, AMS1, EMI2, PET122,
VHS1, TIP20, SNZ3, NOP16, PDR5, SNQ2, RPH1, RPL15A, TOP1, AHA1, SIA1, PSO2, TYE7, IMP4, TFS1, MID2, CTS1, MDM1, NMA1, RNR4, SHC1, ABF2, TY1B-DR4, GAT2, TIM12,
RAD16, RCF1, SRL3, XKS1, ADE13, IPK1, TIF5, COS111, SSE2, XDJ1, GCD10, PDR15, SCS2, HAP1, GCD11, NUP100, TRM1, RPL35A, PEX25, YUH1, EFM6, LSM7, BUD31, MUB1, SRY1,
CLB1, BAT2, BUD9, ARA2, RSN1, ERT1, PHO3, ARG1, GAS1, MRPS16, SRS2, ACM1, CLB5, CLD1, FMP27, SCW4, FUS1, PUB1, TY1B-ER1, WHI3, PIR5, TY1A-PR3, TRM8, MKS1, TOS2,
RUP1, ZDS2, RPL8A, SOK2, RDR1, MCM5, SMT3, MRPS8, CDC33, HXT3, TKL1, HTZ1, SFL1, NOG1, TY1A-LR4, PAN5, ZRT1, MNN5, TFG2, SMA2, NRG2, ACE2, QCR6, THI11, TIM21,
RPL28, PDR16, GTR1, MRPL4, TIM50, MVD1, CIS3, MFA2, ATG12, MDM12, VTS1, RPL33A, CDC5, HSP30, RNR1, ZPR1, YHP1, HTA1, THI7, ENO1, RPE1, APC5, RKM4, NCA3, HOP2,
RAP1, INP2, MON2, HPF1, MTR3, COQ11, RPL37A, PET191, RPA49, GPI15, IBD2, CAF120, RTT109, LPX1, SPR28, TRS23, SWC5, SMC4, MRS6, CPA1, DAM1, SPO20, LOH1, NIC96, FRE4,
CCT2, CYT1, CUE4, FMS1, AKR2, SEA4, PDC2, MIT1, MOT3, SIL1, PRB1, FRE3, GIC2, MDM10, LIP1, MDJ1, FKH1, AXL2, SHE1, SIR4, SUR7, MCD4, RAD55, RRP6, ECM1,
NQM1, SIS1, XBP1, PCL1, RTC4, ARD1, FCF1, HEM13, ASG7, HTA2, MRK1, DBP3, SSU1, PDR1, PAU10, MRPL40, GOR1, FOL1, THP2, SWH1, SFH1, HYP2, RPL13A, GLN1, POC4,
OM45, PHO90, IMD2, GPA1, ELO3, SFK1, SYH1, MRPL44, MRPL28, SWE1, DIF1, OCH1, PRM5, API2, TFB2, FHN1, EEB1, LYS2, NRG1, PST1, MF(ALPHA)1, COS1, HIP1, BNI5, MRT4,
CDC8, RNT1, RPL9A, FLC1, IPI3, MED1, ITC1, PRM1, RIM4, ASK10, LYS20, SPC42, SED1, BUD4, FUS3, SNF11, RAD2, NOP19, RPR2, TSL1, RSB1, ODC1, TOK1, RPL7B, CIT1,
VPS71, RPA43, HAA1, SYC1, PIC2, SVS1, ECM33, PHO11, SPO12, GRH1, GAS3, PAU21, BCD1, MRPL50, SLS1, AFT1, LIA1, BNA5, MSH6, KTI12, MCM2, RPS21A, HAT1, RFC3
